Set: PMC6335273 F4
Species: Homo sapiens
Database: Enrichr library PFOCR Pathways 2023
Study: PMC6335273
Set type: genes read from a pathway figure of a published paper
Resource: https://pfocr.wikipathways.org/

Genes (11):
- ABCC8 (ATP binding cassette subfamily C member 8)
- BAD (BCL2 associated agonist of cell death)
- GHSR (growth hormone secretagogue receptor)
- IDE (insulin degrading enzyme)
- HDAC9 (histone deacetylase 9)
- SLC2A2 (solute carrier family 2 member 2)
- ADCY3 (adenylate cyclase 3)
- GCK (glucokinase)
- ADCY9 (adenylate cyclase 9)
- FAM3B (FAM3 metabolism regulating signaling molecule B)
- HNF4G (hepatocyte nuclear factor 4 gamma)
